MP:0004615 cervical vertebral transformation
Mus musculus, Enrichr library MGI Mammalian Phenotype 2017

Set type: genes associated with a phenotype

Genes (37):
Rarg Cyp26a1 Mtf2 Wnt3a Hoxb Btg2 Rnf2 Rps7 Pgap1 Hoxc8 Psip1 Phc2 Gsc Hoxb4 Rarb Kmt2a Suz12 Pcgf2 THUMPD3-AS1 Hoxd4 Cdx2 Hoxa5 Pds5a Mllt3 Rara
E2f6 Hoxb2 Scmh1 Hoxb6 Fgfr1 Hoxb8 Bmi1 Sf3b1 Hoxb5 Gdf11 Cdx1 Phc1
